Organism: Homo sapiens
Source: Enrichr library lncHUB lncRNA Co-Expression
Set type: genes whose expression correlates most with the named gene across public RNA-seq samples
Resource: https://amp.pharm.mssm.edu/lnchub/

Genes (100):
- LRP5L (LDL receptor related protein 5 like (pseudogene))
- ACIN1 (apoptotic chromatin condensation inducer 1)
- TMC8 (transmembrane channel like 8)
- AKNA (AT-hook transcription factor)
- EML3 (EMAP like 3)
- IL16 (interleukin 16)
- ZNF740 (zinc finger protein 740)
- IKBKE (inhibitor of nuclear factor kappa B kinase subunit epsilon)
- CRYGN (crystallin gamma N)
- FCHSD1 (FCH and double SH3 domains 1)
- ITSN2 (intersectin 2)
- WDFY4 (WDFY family member 4)
- IRF3 (interferon regulatory factor 3)
- RECQL5 (RecQ like helicase 5)
- DCSTAMP (dendrocyte expressed seven transmembrane protein)
- PARP15 (poly(ADP-ribose) polymerase family member 15)
- WAS (WASP actin nucleation promoting factor)
- PTPN6 (protein tyrosine phosphatase non-receptor type 6)
- SNX20 (sorting nexin 20)
- VAMP1 (vesicle associated membrane protein 1)
- RBM5 (RNA binding motif protein 5)
- RASSF5 (Ras association domain family member 5)
- STING1 (stimulator of interferon response cGAMP interactor 1)
- CORO1A (coronin 1A)
- SFI1 (SFI1 centrin binding protein)
- GABRB2 (gamma-aminobutyric acid type A receptor subunit beta2)
- ACAP1 (ArfGAP with coiled-coil, ankyrin repeat and PH domains 1)
- TBC1D10C (TBC1 domain family member 10C)
- RAC2 (Rac family small GTPase 2)
- NPC2 (NPC intracellular cholesterol transporter 2)
- NOD1 (nucleotide binding oligomerization domain containing 1)
- OSGEP (O-sialoglycoprotein endopeptidase)
- CHKB-CPT1B (CHKB-CPT1B readthrough (NMD candidate))
- ITGB7 (integrin subunit beta 7)
- FMNL1 (formin like 1)
- DAPK2 (death associated protein kinase 2)
- CYBC1 (cytochrome b-245 chaperone 1)
- WDR86 (WD repeat domain 86)
- ARHGEF1 (Rho guanine nucleotide exchange factor 1)
- FSCN2 (fascin actin-bundling protein 2, retinal)
- GOLGA8B (golgin A8 family member B)
- RBM6 (RNA binding motif protein 6)
- RSRP1 (arginine and serine rich protein 1)
- CARMIL2 (capping protein regulator and myosin 1 linker 2)
- TMEM243 (transmembrane protein 243)
- PRKD2 (protein kinase D2)
- GGA3 (golgi associated, gamma adaptin ear containing, ARF binding protein 3)
- PGS1 (phosphatidylglycerophosphate synthase 1)
- ATP13A4 (ATPase 13A4)
- TCERG1L (transcription elongation regulator 1 like)
- MYO1G (myosin IG)
- CD37 (CD37 molecule)
- RASAL3 (RAS protein activator like 3)
- FHOD1 (formin homology 2 domain containing 1)
- ST3GAL5 (ST3 beta-galactoside alpha-2,3-sialyltransferase 5)
- LRCH4 (leucine rich repeats and calponin homology domain containing 4)
- DEF6 (DEF6 guanine nucleotide exchange factor)
- LPAR5 (lysophosphatidic acid receptor 5)
- GOLGA8A (golgin A8 family member A)
- CHKB (choline kinase beta)
- PNISR (PNN interacting serine and arginine rich protein)
- ARHGAP9 (Rho GTPase activating protein 9)
- LY9 (lymphocyte antigen 9)
- UBA7 (ubiquitin like modifier activating enzyme 7)
- ABCA7 (ATP binding cassette subfamily A member 7)
- CYTH1 (cytohesin 1)
- ARHGAP30 (Rho GTPase activating protein 30)
- NKX2-1 (NK2 homeobox 1)
- RXRG (retinoid X receptor gamma)
- SFTA3 (surfactant associated 3)
- GMIP (GEM interacting protein)
- DUSP6 (dual specificity phosphatase 6)
- IKZF2 (IKAROS family zinc finger 2)
- PTK2B (protein tyrosine kinase 2 beta)
- RAPGEF3 (Rap guanine nucleotide exchange factor 3)
- ZNF431 (zinc finger protein 431)
- TRAF3IP3 (TRAF3 interacting protein 3)
- TEPSIN (TEPSIN adaptor related protein complex 4 accessory protein)
- LIMD2 (LIM domain containing 2)
- FAM78A (family with sequence similarity 78 member A)
- NXF1 (nuclear RNA export factor 1)
- DTX4 (deltex E3 ubiquitin ligase 4)
- FNBP4 (formin binding protein 4)
- LCN12 (lipocalin 12)
- VAV1 (vav guanine nucleotide exchange factor 1)
- JAK3 (Janus kinase 3)
- NAB2 (NGFI-A binding protein 2)
- LENG8 (leukocyte receptor cluster member 8)
- GPSM3 (G protein signaling modulator 3)
- LMO3 (LIM domain only 3)
- RTL4 (retrotransposon Gag like 4)
- TUBGCP6 (tubulin gamma complex component 6)
- ZNF276 (zinc finger protein 276)
- CXorf65 (chromosome X open reading frame 65)
- NLRC3 (NLR family CARD domain containing 3)
- S1PR4 (sphingosine-1-phosphate receptor 4)
- TMC6 (transmembrane channel like 6)
- CD22 (CD22 molecule)
- MAP4K1 (mitogen-activated protein kinase kinase kinase kinase 1)
- SIPA1 (signal-induced proliferation-associated 1)

Gene list: TNRC6C-AS1
